# protein-glutamine gamma-glutamyltransferase activity

Organism: Candida albicans SC5314
Source: Gene Ontology annotations
Aspect: molecular function
Evidence codes: IDA direct assay

Catalysis of the reaction: L-glutaminyl-[protein] + L-lysyl-[protein] = [protein]-L-lysyl-N(6)-5-L-glutamyl-[protein] + NH4+. This reaction is the formation of the N6-(L-isoglutamyl)-L-lysine isopeptide, resulting in cross-linking polypeptide chains; the gamma-carboxamide groups of peptidyl-glutamine residues act as acyl donors, and the 6-amino-groups of peptidyl-lysine residues act as acceptors, to give intra- and intermolecular N6-(5-glutamyl)lysine cross-links.

Genes annotated directly (1):
- ENO1 (phosphopyruvate hydratase): enables, IDA PMID:29386353

Identifier: GO:0003810
Synonyms: fibrinoligase activity; TGase activity; transglutaminase activity
Parent terms: is a aminoacyltransferase activity; is a catalytic activity, acting on a protein
